Organism: Xenopus laevis
Source: Gene Ontology annotations
Aspect: molecular function
Evidence codes: IEA electronic annotation

Genes annotated directly (2):
- idh3a.L: enables, IEA
- idh3a.S: enables, IEA

GO term: isocitrate dehydrogenase (NAD+) activity
Catalysis of the reaction: isocitrate + NAD+ = 2-oxoglutarate + CO2 + NADH.
Identifier: GO:0004449
Synonyms: isocitrate dehydrogenase (NAD) activity; isocitrate:NAD+ oxidoreductase (decarboxylating); NAD dependent isocitrate dehydrogenase activity; NAD isocitrate dehydrogenase activity; NAD isocitric dehydrogenase activity; NAD-linked isocitrate dehydrogenase activity
Parent terms: is a isocitrate dehydrogenase [NAD(P)+] activity
